NAD+ kinase activity
Candida dubliniensis CD36, Gene Ontology annotations

Catalysis of the reaction: ATP + NAD+ = ADP + H+ + NADP+.

Identifier: GO:0003951
Synonyms: NAD kinase activity
Parent terms: is a kinase activity; is a phosphotransferase activity, alcohol group as acceptor
Aspect: molecular function
Evidence codes: IEA electronic annotation

Genes annotated directly (1):
- POS5 (NADH kinase): enables, IEA
